# cellular response to fatty acid

Organism: Homo sapiens
Source: Harmonizome dataset GO Biological Process Annotations 2015
Set type: biological process

Any process that results in a change in state or activity of a cell (in terms of movement, secretion, enzyme production, gene expression, etc.) as a result of a fatty acid stimulus. (Gene Ontology, GO_0071398)

Genes (32):
- XRCC5 (X-ray repair cross complementing 5)
- AKR1C2 (aldo-keto reductase family 1 member C2)
- GNB1 (G protein subunit beta 1)
- PDK3 (pyruvate dehydrogenase kinase 3)
- GNG2 (G protein subunit gamma 2)
- TNFSF4 (TNF superfamily member 4)
- SREBF1 (sterol regulatory element binding transcription factor 1)
- PTGER2 (prostaglandin E receptor 2)
- PPARGC1A (PPARG coactivator 1 alpha)
- DGAT2 (diacylglycerol O-acyltransferase 2)
- PID1 (phosphotyrosine interaction domain containing 1)
- PDK4 (pyruvate dehydrogenase kinase 4)
- CPT1A (carnitine palmitoyltransferase 1A)
- EDN1 (endothelin 1)
- TNC (tenascin C)
- PTGDR (prostaglandin D2 receptor)
- APOB (apolipoprotein B)
- ADCY6 (adenylate cyclase 6)
- FFAR2 (free fatty acid receptor 2)
- AKR1C3 (aldo-keto reductase family 1 member C3)
- CPS1 (carbamoyl-phosphate synthase 1)
- PAX6 (paired box 6)
- ASS1 (argininosuccinate synthase 1)
- SFRP1 (secreted frizzled related protein 1)
- FFAR3 (free fatty acid receptor 3)
- PTGFR (prostaglandin F receptor)
- CCNB1 (cyclin B1)
- KCNK4 (potassium two pore domain channel subfamily K member 4)
- PPARG (peroxisome proliferator activated receptor gamma)
- SRC (SRC proto-oncogene, non-receptor tyrosine kinase)
- E2F1 (E2F transcription factor 1)
- OR51E2 (olfactory receptor family 51 subfamily E member 2)

Link: http://amigo.geneontology.org/amigo/term/GO:0071398
